CHCHD3 (coiled-coil-helix-coiled-coil-helix domain containing 3)
Homo sapiens, ChEA3 tissue library, skin

Content: genes co-expressed with the factor in samples of this tissue

Co-expressed genes (300):
LDHB TDP1 BCCIP MDH1 PRDX1 NPM1 EXOSC3 ILF2 XRCC5 CCT8 RIDA VDAC1 ARPC1A NDUFA8 GTF2A2 CDC123 TARS1 SMIM20 XRCC6 ATP5PB SET CCT5 CACYBP UBB USP22
NUDCD1 HNRNPC NDUFV2P1 ATP5F1C UBE2L3 ADSL RAN BCAT1 HSP90AB1 CCT2 NDUFV2 SNRPB2 EIF3I H2AZ1 DCAF13 MRPL13 CNPY3 EIF2S3 HSPD1 TGIF2 STT3A PRDX3 SDHB CCT7 SNRPC
COPS3 VMA21 MRPL47 HSPE1 HLTF GAPDH PDHB CTD-3018O17.5 ARL4AP2 POLH BEX3 PAFAH1B2 ENO1 HPF1 VDAC2 NMRAL1 GPN3 CTTN CCT4 ALDOA SPCS2P4 COMMD1 ILK TXLNA SSBP1
PSMA1 NDUFA6 TMLHE AK6 HAUS1 MMADHC ALG1L10P HACD3 ACP1 ORC3 RP11-441M10.1 RP11-524O24.2 PSMA5 TCP1 RP11-40C6.2 PSMB1 COLGALT1 SARNP EIF4EP2 PAICS TMEM126A PPIA CHCHD4P4 CCNG1 EIF2S1
SNRPE RP1-99E18.2 CPSF3 TUBA1B RPL37P25 PFDN4 RP11-178C3.6 GPI TMEM167A ZBTB9 MRPL18 NDUFB8 CSE1L CLIC1 OR4C5 PSMB4 DPM1 SOD1 NOL11 CNP CCT3 TOMM5 ATP5F1B RTCB NDUFB6
THOC7 KARS1 CEP162 CCDC138 THRAP3 CALU PARK7 TEX30 SDHD HSP90AA6P DNAJC3 MRPL32 SF3B6 PSMB3 UBE2T PPT1 PSMA4 VRK1 SCFD1 SSR3 AK5 TIMM23 MLH1 ANXA5 CAPZA1
GTF3C6 PSMA2 ORC1 NDUFAB1 PIP4K2A VPS72 AXL BUB1B EEF1E1 MRPL39 SH3GL3 COPS8 ACTL6A CIAO2A SF3A3 PSMD14 CKS2 GAPDHP1 OR52V1P RP11-500M8.7 HSPA8 SPCS2 PPIL1 SVBP RUVBL1
CDC6 M6PR PSMA3 PGAM1 RP11-611O2.3 NUP37 MRPL3 GSTO1 POMP CCT6A RP11-668G10.2 LDHA LDHBP2 COPB2 NF2 MTCH2 PLPBP SNRNP40 MORF4L2 TPI1 ELOA EIF3M RTRAF SNRPN AC140076.1
PHB1 RP11-824M15.3 ATP5PO NRIP3 FAM114A1 BLVRA KGD4 NUDT5 AUNIP PSMB5 MTRF1L RP3-461F17.3 RARS1 IFT52 TXNDC12 RP11-488L18.1 CENPN LSM12 SUPT16H PMF1 OSTC REP15 RP11-234B24.6 DBF4 MSH2
AZIN1 SMU1 PRIM1 NDUFS2 DAD1 RP11-49K24.6 CNOT9 DDX47 RPL15 DLGAP5 RP11-553P9.1 ECI2 C11orf58 ARF4 SRI EEF1A1 SRPRB RP11-3B12.4 MRM2 MSANTD3-TMEFF1 HAT1 NQO1 ARPC3 DNAJC19 COA4
XRN2 SLC25A5P1 NAE1 BZW1P2 PDIA6 YWHAE VDAC3 TAF9 CENPI NSL1 TUBG1 COPS4 RPL7L1P4 TTC1 GMPS TIMCC CNN3 MCM10 ORC5 MND1 LSM3 CDK5 ANKRD40 SKA3 MCTS1
NDC1 RP11-428G5.7 GLO1 NDUFB3 DNAJA1 MYL12B CYB5B ZNF271P PSMD1 MRPS24 ANAPC13 EFTUD2 TMBIM6 ANXA2P2 ANXA2P1 TMEM14C CTD-2060C23.1 C14orf119 EEF1A1P8 STRAP SKA2 CHKA RAP2B YEATS4 CTD-2116N17.1
